microRNA set: keratinocyte migration
Species: Homo sapiens
Database: miEAA, miRPathDB GO Biological process mature

microRNAs (8):
- hsa-miR-125a-5p
- hsa-miR-29b-3p
- hsa-miR-132-3p
- hsa-miR-92a-1-5p
- hsa-miR-30a-3p
- hsa-miR-6826-5p
- hsa-miR-30e-3p
- hsa-miR-543
